# atrial heart septal defect 6

Organism: Drosophila melanogaster
Source: Alliance of Genome Resources disease annotations
Evidence codes: IEA electronic annotation

An atrial heart septal defect type 6 that has material basis in heterozygous mutation in the TLL1 gene on chromosome 4q32.

Associated genes (2):
- tld (tolloid): implicated via orthology, IEA based on TLL1 (Hsa)
- tok (tolkin): implicated via orthology, IEA based on TLL1 (Hsa)

Identifier: DOID:0110111
Synonyms: ASD6; atrial septal defect 6
Parent terms: is a autosomal dominant disease; is a atrial heart septal defect
